CXXC5 (CXXC finger protein 5)
Homo sapiens, ChEA3 tissue library, adipose

Content: genes co-expressed with the factor in samples of this tissue

Co-expressed genes (300):
FAM89B, SLC39A3, SLC33A2, TOLLIP, TUSC1, UBE2J2, PIGQ, TSR3, DDA1, EHD1, UBTD1, DNAJC30, MBD3, ZNF768, BBLN, TMUB1, UBXN6, FAM234A, CPTP, TSPO, CAVIN3, MRPS34, CDC34, TMEM129, RBM42,
CCDC106, ZNHIT2, SAC3D1, KIAA2013, FAM171A2, ZNF787, PTDSS2, NUDT16L1, MLST8, DOHH, GPAA1, PHPT1, NR2F6, YIPF2, SCAND1, MRPL38, MZT2B, SCAMP3, MLF2, SSNA1, FBXL15, AURKAIP1, PUF60, SPSB2, SAMD1,
FAM174C, CKB, IRF2BP1, ZNF579, C19orf73, MRPL43, DVL1, TRMT61A, COPE, MRPL34, BAD, PGP, SCYL1, BORCS6, CLPTM1, ZNF524, GIPC1, ARHGEF16, NAGLU, MCRIP1, ECI1, POLRMT, POP7, SLC38A10, CDK2AP2,
CSNK1G2, GET4, RTL8C, PRRT4, HMG20B, SDHAF1, PEX10, SIRT6, FASTK, FBXW5, CHMP1A, LIN7B, SGTA, TMEM115, BCAT2, ATG4D, GPR137, SREBF1, ADRM1, TMEM250, ABHD16B, SAMD10, CUTA, RAB40C, B4GAT1,
C1orf122, EVI5L, MRPL4, MOSPD3, TMEM161A, B3GALT6, EMC6, ABCB8, JOSD2, YIF1A, AC004754.3, MRPS26, ATP13A2, SLC25A11, PANK4, CRAT, CTBP1, ANTKMT, NDUFS8, RTN4RL1, RHBDD3, TPRA1, TRAPPC6A, AKT1S1, POLR2L,
TSEN34, B3GAT3, BSG, PAXX, MRPL28, CHCHD2, RHOD, CITED4, DDT, ALKBH7, MRM1, JTB, SLC27A4, FAAP100, CLTB, MYPOP, C8orf82, ZFPL1, UQCC4, TSSC4, STRN4, PPP1R16A, DUSP14, OXLD1, SLC75A1,
A4GALT, RNF208, NOSIP, RER1, CTU1, PIN1, MON1A, RFNG, IDH2, THRSP, LRP3, SLC66A1, SELENOH, RCC1L, LRRC47, LYPLA2, RABL6, NME3, ELOB, RHBDL1, RPS19BP1, COMMD5, HSPBP1, ZGPAT, MIEN1,
ADORA1, CHLSN, CCDC22, COX6A1, ROGDI, DGCR6L, NELFB, MID1IP1, SLX9, YJU2, DPM3, COX8A, SSBP4, PGLS, UQCR11, ELP5, MDH2, ATG4B, SLC25A42, EEFSEC, FDX2, TMEM175, NOC4L, SLC4A2, PAOX,
KEAP1, GPC1, C19orf81, GRINA, ARHGAP39, SURF2, TXNDC11, OAZ1, CLPP, NCBP2AS2, TMEM147, TCF3, MTG1, PSMD3, MAP1LC3A, MICOS13, MRPL41, TBL3, PIAS4, NSMF, IKBKG, ESS2, CORO1B, MIIP, COX5A,
CCDC124, CUEDC1, ALG12, ABHD17A, CIAO3, ALG3, UBALD1, MRPS24, NDUFA11, NAA38, LMF2, AJM1, POLR3H, THAP8, ZNRD2, TRIR, FBXW9, LONP1, ZFTRAF1, TMEM160, BCAR1, NDUFV1, PXMP2, RPUSD1, NR1H2,
MMP17, RP11-73M18.2, FURIN, ABHD8, IGSF8, TELO2, LRPAP1, NINJ1, ZNF511, GAS2L1, WIZ, PFKL, GNA11, DUSP23, MPG, ENDOG, PWWP2B, B4GALT2, GEMIN7, ARFRP1, ATP5F1D, DAPK3, TIMM13, C1orf56, MED26,
TRMT2A, SDF4, STK11, UBE2M, PRDX5, FZR1, MRPL57, DGCR2, UBAC1, STUB1, DNLZ, GPS1, SGSM3, MAP3K10, ZNF672, PTRHD1, NDUFB7, ZNF628, TOM1, PPP2R1A, MRPS12, PLEKHJ1, BOLA1, TBCB, PRELID1
